PRDM6 (PR/SET domain 6)
Homo sapiens, DoRothEA, low-confidence levels D and E

Confidence scale: A (highest, curated) to E (lowest, predicted from motifs or co-expression)

Confidence E, positive mode of regulation (619):
OSR1, FLACC1, HNRNPCL2, SNUPN, GLT8D2, ASB10, SBSPON, PLXDC2, KRTAP5-11, ANK3, MN1, ARMCX1, PLA2G5, CLIP3, NFATC4, HACD4, BICDL2, FZD7, ANKS1A, KCNT2, ERC1, CACNA1A, TRIM34, SAXO5, CELA2B,
THOC2, H2AC4, NLK, LRP12, LAMA1, CREM, SMOC2, PLEKHG5, FBXL7, AHNAK2, CCN2, EFEMP1, DUSP26, SMC6, ZNF608, MPPED1, NABP1, CBLL2, CRTAP, MECOM, NDUFA9, IKZF2, FAM220A, SMARCA2, TMEM9B,
PNMA2, RFTN2, MAN1C1, ETHE1, GALNT5, LRG1, SELENOP, HNRNPF, TRIL, ZNF765, TMEM156, EED, HSPG2, CACNG2, ESRRG, ENTPD6, DPEP2, NEURL4, FAM32A, MEIS1, MFAP4, SYMPK, DHDDS, EDIL3, ZNF532,
CRX, GALNT16, TENT5A, ZNF813, PITHD1, ECRG4, POLR2A, CRYM, LSM4, FKBP4, PDE4C, SAT2, PCM1, GRIA3, RPS24, TBX1, DLG3, MARCHF11, STYK1, BTN2A2, SLC25A17, SEBOX, P3H3, PODN, INTS11,
SLC1A6, MAP3K15, SCUBE3, TTC28, IL17RD, MGP, SLC6A16, GRIK5, HEPH, ZNF414, NT5E, ADAMTSL1, TATDN2, ZNF423, ABCA9, ELAC2, PLIN5, ADH4, MRPL46, SRBD1, QNG1, GPS2, CCN5, TPP1, NUP98,
SLIT3, LTBP3, SEC13, C16orf89, GNB5, PIK3CA, GEN1, CDH10, SLC7A7, HOXA3, PPP1R12A, A2ML1, NKD1, DHPS, ZBTB46, TTC19, OGN, EPB41L3, DSE, ZNF521, SIGLECL1, ETFDH, DHRS3, EIF4E, IRX4,
HNRNPM, KRTAP5-10, MAPRE3, PDE2A, TIMP2, SPATA22, MRPL57, USHBP1, CTRB2, ARHGEF25, ARNT, GLI3, UST, ARRDC2, C1orf141, SSC5D, DELE1, DOCK7, EPB41L2, CNKSR2, MYOCD, MORF4L2, PDE5A, DTX3, NRXN2,
PCDHB14, DMXL2, GLI2, ROR2, SLC1A7, CNPY4, HTR1D, ZNF618, H6PD, NEK4, PSIP1, ITGA8, GNAI2, F10, DNM2, BLOC1S4, REPS2, ZC3H12B, CUEDC2, CD4, SSH2, DNAJC5G, COL14A1, CHLSN, KIAA1755,
BNIP2, EPHX3, SPIN2B, OMD, PSD3, MRGPRF, AEBP1, NYNRIN, SIAE, ARRB2, RIOX2, CDYL, FOXC2, MMP16, AKR1C3, MS4A2, CDO1, NRDC, CCDC88A, METTL3, STK31, H4C8, KIAA1614, FAM217A, TRIB3,
SLC23A2, NRG2, C2CD5, ECM2, MFN2, IQCK, ZRSR2, MIIP, ZEB2, CCDC27, KCTD16, SPAG11A, ZHX2, CC2D2A, SRARP, EBF2, EBF1, TRA2A, ENPP6, COL6A1, ADCY5, RC3H1, GRIA2, FBLN2, PHF19,
LRRC17, GSDME, CPEB1, LMOD1, CNKSR1, LEMD3, TRIR, SLC52A1, CTNNBL1, PTGFRN, TCF4, TACC2, CMAS, KAT2B, CSGALNACT1, SPOCK3, GRK5, ATP2A1, IFT38, TNRC6A, NPRL3, GGA2, PCDH10, RCC2, FAM178B,
FAP, UBAP1L, MPDZ, TRMT9B, DIAPH3, NUPR1, RSPO2, PEX11G, RAD21, EIF3G, HEY2, E2F8, PCSK2, SALL2, ZSCAN10, WLS, CELF1, NCKAP1L, KATNIP, ADD3, BZW2, FLRT2, LRRC19, TRIM16L, SFRP4,
CPE, ADAM33, RBBP8, ACTR2, RCBTB2, CENPV, ABCA8, LRRC69, LGR6, CC2D1A, GNAO1, NAALADL2, NUCB2, CCDC8, PLCD4, DZIP1, EIF3CL, GNAL, GBP6, SMARCE1, TRANK1, LHFPL6, CCDC102A, BCL9, NFIA,
LRFN5, SNRPN, MPV17L2, ZBTB4, PIGC, FRZB, DAPK1, MYH11, SEPTIN12, ZFYVE19, RNASE10, PMPCA, TOR1AIP1, FOXD2, SLC2A11, ADGRA3, CNTLN, DPH1, IL1R2, AURKB, STIM1, HPCAL1, GNG2, PPP1R14A, TET3,
RPGRIP1, RECK, VEGFD, BDNF, SGSM1, PIGG, WNT5B, KLHL23, CPAP, NPR2, INMT, PTGIS, TRUB1, ITIH5, FXR2, SUN1, ZNF777, CA11, ANAPC11, FOXF1, DACT3, DYRK4, RASAL3, SYDE1, USP19,
FEZ1, PPIC, PTGS1, QTRT1, CAPS, FAXDC2, MEGF11, BOC, CHERP, FAT4, TOP2A, CDK1, SMO, RAPGEF2, CSF2RA, SHC4, NOX4, TBX18, SLC6A12, CYBRD1, VSTM4, C1QTNF7, CDH23, BTBD2, FBLN1,
TRIP6, AKAP12, DBR1, DAGLB, MKX, IAPP, SLC2A3, DNAJA3, BCL2L2-PABPN1, GAS1, MARVELD1, TTLL7, FNDC3B, SORBS1, DPF2, GATAD2A, RALGAPA1, SLC22A17, MAT2B, CUL4B, ATP2B4, DKK2, CDON, ZNF675, MIGA2,
GTF2H1, OSBP2, OLFML3, SLIT2, OSBPL1A, GLB1L2, MTRNR2L4, DLG2, KRTAP5-2, CYP4A11, NSUN6, CLU, IGSF10, DDR2, PSMD5, GCM2, TBX5, COL16A1, OR5K3, MAMSTR, NIPAL3, MEIS2, VPS13A, FMO2, LY86,
BEND5, SPAG11B, WWC1, KLHL18, IQCF3, TASP1, KRTAP20-2, KRTAP5-7, FMR1, PAXBP1, NXPH3, DLGAP1, RANBP9, ARL6IP1, HBZ, RGS7BP, ZCCHC14, ZNF549, SNAP47, DOK2, RNASEH2A, CLDN11, MYH10, TRIM68, LAMTOR4,
ANAPC4, TEX12, PCDHB12, KCNQ4, TLK1, SLC40A1, ATR, SFRP2, FREM1, IL12RB1, ADPRM, KDELR2, OR2A7, ARMCX2, EPB41, CGREF1, GARNL3, SASH1, PKN2, C11orf58, DCN, IRAK2, OR5T3, NFIX, ABCA6,
IER5, PCBP2, CRISPLD1, STAP2, BEX2, GALNT11, FBXO11, TMEM35A, PIEZO2, SGF29, SRCAP, PFKM, BMP4, MED23, EML1, STK32A, SERPINF1, ZBTB40, PDGFB, NTNG1, EYA3, OLFML1, FANCA, OGT, TRO,
NCAN, TPP2, RNF112, LTBP1, CPA5, WTIP, SLC16A4, NSD2, GTF2A1, HNRNPCL3, ABHD13, MYO3B, CPVL, BCL2L2, WDR27, DHRS7B, TRIM64C, NUBP1, H4C7, FOXP2, MAP4K4, TBCC, ADH1A, SCARA3, AMTN,
LRRC4B, CTSO, C1QTNF2, CABIN1, BCL2L13, SPEG, DNAH9, TOX, FCER2, LDOC1, ITPA, BMPR1B, SDHB, LEFTY2, GPR155, RIOK3, S1PR2, SHC3, PISD, RUNX1T1, LTBP2, HIP1R, GASK1A, STX16, TMEM200B,
TRABD2B, SLC44A2, HLA-DQA2, HNRNPCL1, ACMSD, PTH2R, SETD6, ZNF114, CIAO3, KDM1B, GDF6, RGS4, KCNK9, HACL2, BNC2, MRC2, PTCH2, COL8A1, CCDC80, FRY, GCSAML, SH3GLB2, ZKSCAN8, NASP, NFAT5,
PPP1R3B, DUSP19, WDR81, RERG, MYLIP, PDGFRL, ADAMTS18, MIGA1, HACD1, SPAM1, NEO1, ADGRD1, DEFB103B, RPN2, PLPP7, FAM13C, FKBP7, ASPN, KIF23
